Gene set: MPT_INCREASED_TERATOMA_INCIDENCE
Species: Mus musculus
Database: MSigDB 2026.2.Mm, tumour phenotype ontology
Description: higher than normal incidence of generally benign germ cell-derived tumors of male or female containing derivatives from all three germ layers with differentiation in the malignant form being poor; malignant tumors are highly metatstatic
Exact source: MP:0002627

Members (8):
- Cop1 (COP1, E3 ubiquitin ligase)
- Dclre1a (DNA cross-link repair 1A)
- Dnd1 (DND microRNA-mediated repression inhibitor 1)
- Hivep3 (human immunodeficiency virus type I enhancer binding protein 3)
- Kitl (kit ligand)
- Mos (Mos proto-oncogene, serine/threonine kinase)
- Pten (phosphatase and tensin homolog)
- Trp53 (transformation related protein 53)
